negative regulation of extrinsic apoptotic signaling pathway via death domain receptors
Xenopus laevis, Gene Ontology annotations

Any process that stops, prevents or reduces the frequency, rate or extent of extrinsic apoptotic signaling pathway via death domain receptors.

Identifier: GO:1902042
Synonyms: down regulation of extrinsic apoptotic signaling pathway via death domain receptors; down-regulation of extrinsic apoptotic signaling pathway via death domain receptors; downregulation of extrinsic apoptotic signaling pathway via death domain receptors
Parent terms: is a regulation of extrinsic apoptotic signaling pathway via death domain receptors; is a negative regulation of extrinsic apoptotic signaling pathway
Regulates: negatively regulates extrinsic apoptotic signaling pathway via death domain receptors
Aspect: biological process
Evidence codes: ISS sequence or structural similarity

Genes annotated directly (1):
- ddx3x.S (DEAD-box helicase 3 X-linked S homeolog): acts upstream of or within, ISS
